Organism: Candida parapsilosis CDC317
Source: Gene Ontology annotations
Aspect: biological process
Evidence codes: IEA electronic annotation

Genes annotated directly (1):
- OPT1 (oligopeptide transporter): acts upstream of or within, IEA

GO term: tetrapeptide import across plasma membrane
The directed movement of a tetrapeptide from outside of a cell, across the plasma membrane and into the cytosol.
Identifier: GO:1901583
Synonyms: tetrapeptide membrane transport
Parent terms: is a oligopeptide import across plasma membrane
